Organism: Homo sapiens
Source: miEAA, NPInter mature

microRNAs (1):
- hsa-miR-214-5p

microRNA set: Runx3
